Organism: Xenopus laevis
Source: Gene Ontology annotations
Aspect: biological process
Evidence codes: ISS sequence or structural similarity

Genes annotated directly (1):
- cftr.L (cystic fibrosis transmembrane conductance regulator L homeolog): acts upstream of or within, ISS

GO term: membrane hyperpolarization
The process in which membrane potential increases with respect to its steady-state potential, usually from negative potential to a more negative potential. For example, during the repolarization phase of an action potential the membrane potential often becomes more negative or hyperpolarized before returning to the steady-state resting potential.
Identifier: GO:0060081
Parent terms: is a regulation of membrane potential
